Organism: Rattus norvegicus
Source: miEAA, GO Annotations indirect mature

microRNAs (1):
- rno-miR-221-5p

microRNA set: acute inflammatory response to antigenic stimulus (GO:0002438)
